Organism: Mus musculus
Source: miEAA, miRTarBase mature

microRNAs (1):
mmu-miR-7b-5p

microRNA set: Vwa1
